Organism: Danio rerio
Source: Gene Ontology annotations
Aspect: biological process
Evidence codes: IBA biological aspect of ancestor; IEA electronic annotation; IGI genetic interaction; IMP mutant phenotype

Genes annotated directly (8):
- fbln1 (fibulin 1): acts upstream of or within, IGI with ZFIN:ZDB-MRPHLNO-100528-8, ZFIN:ZDB-MRPHLNO-121030-1 PMID:22771579 | involved in, IEA; IBA
- vangl2 (VANGL planar cell polarity protein 2): acts upstream of or within, IMP PMID:24021482
- col4a5 (collagen type IV alpha 5 chain): acts upstream of or within, IMP PMID:17982451
- hmcn2 (hemicentin 2): acts upstream of or within, IGI with ZFIN:ZDB-MRPHLNO-100528-8, ZFIN:ZDB-MRPHLNO-121030-1 PMID:22771579
- uxs1 (UDP-glucuronate decarboxylase 1): acts upstream of or within, IMP PMID:21506131; IGI with ZFIN:ZDB-GENO-121010-7, ZFIN:ZDB-GENO-121129-2 PMID:22869369
- ext2 (exostosin glycosyltransferase 2): acts upstream of or within, IMP PMID:21506131; IGI with ZFIN:ZDB-GENO-121010-7, ZFIN:ZDB-GENO-121129-2 PMID:22869369
- mmp11a (matrix metallopeptidase 11a): involved in, IBA; IEA
- b3gat3 (beta-1,3-glucuronyltransferase 3 (glucuronosyltransferase I)): acts upstream of or within, IMP PMID:21506131

Genes annotated directly: involved in, IBA (51):
- smoc1 (SPARC related modular calcium binding 1)
- postna (periostin, osteoblast specific factor a)
- col8a2 (collagen, type VIII, alpha 2)
- mmp20b (matrix metallopeptidase 20b (enamelysin))
- si:ch211-196i2.1 (si:ch211-196i2.1)
- mmp11b (matrix metallopeptidase 11b)
- emid1 (EMI domain containing 1)
- col26a1 (collagen, type XXVI, alpha 1)
- col15a1b (collagen, type XV, alpha 1b)
- col9a3 (collagen, type IX, alpha 3)
- si:dkey-32e6.6 (si:dkey-32e6.6)
- ccdc80l2 (coiled-coil domain containing 80 like 2)
- col9a2 (collagen type IX alpha 2 chain)
- col8a1b (collagen, type VIII, alpha 1b)
- col17a1b (collagen, type XVII, alpha 1b)
- col10a1a (collagen, type X, alpha 1a)
- postnb (periostin, osteoblast specific factor b)
- ndnf (neuron-derived neurotrophic factor)
- mmp17b (matrix metallopeptidase 17b)
- mmp16b (matrix metallopeptidase 16b (membrane-inserted))
- col27a1a (collagen, type XXVII, alpha 1a)
- colec12 (collectin subfamily member 12)
- otol1b (otolin 1b)
- col27a1b (collagen, type XXVII, alpha 1b)
- hpse2 (heparanase 2)
- wu:fc38h03 (wu:fc38h03)
- col4a2 (collagen, type IV, alpha 2)
- mmp13a.2 (matrix metallopeptidase 13a, tandem duplicate 2)
- col4a1 (collagen, type IV, alpha 1)
- mmp13a.1 (matrix metallopeptidase 13a, tandem duplicate 1)
- otol1a (otolin 1a)
- mmp23ba (matrix metallopeptidase 23ba)
- reck (reversion-inducing-cysteine-rich protein with kazal motifs)
- si:dkey-21p1.3 (si:dkey-21p1.3)
- mmp25a (matrix metallopeptidase 25a)
- zmp:0000000760 (zmp:0000000760)
- ccdc80l1 (coiled-coil domain containing 80 like 1)
- mmp17a (matrix metallopeptidase 17a)
- adamtsl4 (ADAMTS like 4)
- mmp15b (matrix metallopeptidase 15b)
- col28a2a (collagen, type XXVIII, alpha 2a)
- ccdc80 (coiled-coil domain containing 80)
- col16a1 (collagen, type XVI, alpha 1)
- mmp20a (matrix metallopeptidase 20a (enamelysin))
- mmp13b (matrix metallopeptidase 13b)
- col14a1a (collagen, type XIV, alpha 1a)
- mmp25b (matrix metallopeptidase 25b)
- mmp24 (matrix metallopeptidase 24)
- ecm2
- col4a4 (collagen, type IV, alpha 4)
- mmp21 (matrix metallopeptidase 21)

Genes annotated directly: involved in, IEA; IBA (9):
- adamts18 (ADAM metallopeptidase with thrombospondin type 1 motif, 18)
- adamts8a (ADAM metallopeptidase with thrombospondin type 1 motif, 8a)
- adamts1 (ADAM metallopeptidase with thrombospondin type 1 motif, 1)
- adamts15a (ADAM metallopeptidase with thrombospondin type 1 motif, 15a)
- adamts14 (ADAM metallopeptidase with thrombospondin type 1 motif, 14)
- adamts13 (ADAM metallopeptidase with thrombospondin type 1 motif, 13)
- adamts10 (ADAM metallopeptidase with thrombospondin type 1 motif, 10)
- adamts7 (ADAM metallopeptidase with thrombospondin type 1 motif 7)
- adamts6 (ADAM metallopeptidase with thrombospondin type 1 motif, 6)

Genes annotated directly: involved in, IEA (13):
si:ch211-267e7.3 adamtsl3 paplna adamts16 adamts17 adamtsl5 adamts12 adamts9 adamts15b adamts2b adamts2a adamts3 ttc16

Further genes annotated to more specific terms (58):
anln col11a1a col17a1a col18a1a col4a3 col4a6 col5a2a col5a2b col5a3b col9a1b coq8b cpamd8 fras1 hapln1a has3 hmcn1 kank2 kirrel2 lama3 lamb1b lamb2 lamb2l lamb4 loxl2a loxl2b
loxl3a loxl3b loxl4 ltbp1 lum mfap4.1 mfap4.10 mfap4.11 mfap4.12 mfap4.13 mfap4.14 mfap4.3 mfap4.5 mfap4.6 mfap4.7 mfap4.8 myh9a p3h4 p4htmb phldb1a phldb2b plod1a pxdn qsox1 qsox2
scara3 sec24d serpinh1b si:ch211-158d24.2 si:ch211-241e1.3 si:dkey-163f14.6 spint1a vtg2

GO term: extracellular matrix organization
A process that is carried out at the cellular level which results in the assembly, arrangement of constituent parts, or disassembly of an extracellular matrix.
Identifier: GO:0030198
Synonyms: extracellular matrix organisation
Parent terms: is a extracellular structure organization; is a external encapsulating structure organization
Child terms with annotated genes: extracellular matrix disassembly (1); collagen fibril organization (18); glomerular basement membrane development (10); extracellular matrix organization involved in endocardium development (1); extracellular matrix constituent secretion (1); basement membrane organization (16); extracellular matrix assembly (25)
